# 16835340-Table1

Organism: Homo sapiens
Source: Enrichr library GeneSigDB
Set type: gene signatures transcribed from tables of published papers
Resource: https://pubmed.ncbi.nlm.nih.gov/22110038/

Genes (40):
- ZAP70 (zeta chain of T cell receptor associated protein kinase 70)
- IL22RA1 (interleukin 22 receptor subunit alpha 1)
- KIAA1210 (KIAA1210)
- UBA3 (ubiquitin like modifier activating enzyme 3)
- ICOSLG (inducible T cell costimulator ligand)
- CEP290 (centrosomal protein 290)
- SAPCD2 (suppressor APC domain containing 2)
- CXCL6 (C-X-C motif chemokine ligand 6)
- CA1 (carbonic anhydrase 1)
- DMXL1 (Dmx like 1)
- TAF2 (TATA-box binding protein associated factor 2)
- CPNE6 (copine 6)
- SYCP2 (synaptonemal complex protein 2)
- PTGIR (prostaglandin I2 receptor)
- FGFBP1 (fibroblast growth factor binding protein 1)
- MAGT1 (magnesium transporter 1)
- PPP1R16B (protein phosphatase 1 regulatory subunit 16B)
- PIK3CB (phosphatidylinositol-4,5-bisphosphate 3-kinase catalytic subunit beta)
- SHD (Src homology 2 domain containing transforming protein D)
- LCOR (ligand dependent nuclear receptor corepressor)
- ZBTB24 (zinc finger and BTB domain containing 24)
- YES1 (YES proto-oncogene 1, Src family tyrosine kinase)
- HPS6 (HPS6 biogenesis of lysosomal organelles complex 2 subunit 3)
- AGRN (agrin)
- VAMP4 (vesicle associated membrane protein 4)
- KRT33B (keratin 33B)
- KNTC1 (kinetochore associated 1)
- UBE4A (ubiquitination factor E4A)
- ZNF551 (zinc finger protein 551)
- NRIP1 (nuclear receptor interacting protein 1)
- KCNJ2 (potassium inwardly rectifying channel subfamily J member 2)
- EIF2S1 (eukaryotic translation initiation factor 2 subunit alpha)
- ZNF175 (zinc finger protein 175)
- DDHD2 (DDHD domain containing 2)
- CTNND1 (catenin delta 1)
- KPNA1 (karyopherin subunit alpha 1)
- BPGM (bisphosphoglycerate mutase)
- BNIP1 (BCL2 interacting protein 1)
- TSN (translin)
- SHOC2 (SHOC2 leucine rich repeat scaffold protein)

Study: PMID:16835340
